GO term: CAK-ERCC2 complex
Species: Macaca mulatta
Database: Gene Ontology annotations
Description: A protein complex formed by the association of the cyclin-dependent protein kinase activating kinase (CAK) holoenzyme complex with ERCC2.
Identifier: GO:0070516
Synonyms: cyclin-dependent protein kinase activating kinase holoenzyme-ERCC2 complex
Parent terms: is a nuclear protein-containing complex
Aspect: cellular component
Evidence codes: IBA biological aspect of ancestor; IEA electronic annotation

Genes annotated directly (4):
- CCNH (cyclin H): part of, IEA
- CDK7 (cyclin dependent kinase 7): part of, IEA
- ERCC2 (ERCC excision repair 2, TFIIH core complex helicase subunit): part of, IEA
- MNAT1 (MNAT1 component of CDK activating kinase): part of, IBA; IEA
